Organism: Aspergillus nidulans FGSC A4
Source: Gene Ontology annotations
Aspect: biological process
Evidence codes: IBA biological aspect of ancestor; IEA electronic annotation; IMP mutant phenotype; ISA sequence alignment

Genes annotated directly (10):
- ANIA_04323: involved in, IEA
- ANIA_04430 (acetolactate synthase regulatory subunit): involved in, IBA; IEA | acts upstream of or within, IMP PMID:20081005; ISA PMID:20081005
- ANIA_04956 (acetolactate synthase catalytic subunit): involved in, IEA | acts upstream of or within, IMP PMID:20081005; ISA PMID:20081005
- ANIA_05957: acts upstream of or within, ISA PMID:20081005
- ANIA_02526 (ketol-acid reductoisomerase): involved in, IEA | acts upstream of or within, ISA PMID:20081005
- ANIA_00385: acts upstream of or within, ISA PMID:20081005
- ANIA_07358 (IlvD/Edd family dehydratase): acts upstream of or within, ISA PMID:20081005
- ilv3 (dihydroxy-acid dehydratase ILV3): involved in, IBA; IEA | acts upstream of or within, ISA PMID:20081005
- ilv3B (putative mitochondrial dihydroxy acid dehydratase): involved in, IBA; IEA
- ilv3C (putative dihydroxy-acid dehydratase): acts upstream of or within, ISA PMID:20081005

Further genes annotated to more specific terms (6):
- leu2A (3-isopropylmalate dehydrogenase LEU2)
- ANIA_10808 (putative thiamine pyrophosphate enzyme)
- ANIA_00840 (2-isopropylmalate synthase)
- ANIA_03830 (threonine ammonia-lyase ileA)
- luA (3-isopropylmalate dehydratase LEU1)
- ANIA_02793 (3-isopropylmalate dehydrogenase B)

GO term: branched-chain amino acid biosynthetic process
The chemical reactions and pathways resulting in the formation of amino acids containing a branched carbon skeleton, comprising isoleucine, leucine and valine.
Identifier: GO:0009082
Synonyms: branched chain family amino acid anabolism; branched chain family amino acid biosynthesis; branched chain family amino acid biosynthetic process; branched chain family amino acid formation; branched chain family amino acid synthesis
Parent terms: is a branched-chain amino acid metabolic process; is a carboxylic acid biosynthetic process
Child terms with annotated genes: L-leucine biosynthetic process (4); L-valine biosynthetic process (6); L-isoleucine biosynthetic process (6)
